Pathway: SUMOylation of intracellular receptors
Species: Rattus norvegicus
Database: Reactome, Enrichment Map gene sets
Identifier: 10186339
Note: members projected from human orthologs

Genes (27):
Ar Esr1 Hdac4 Nr1h2 Nr1h3 Nr1h4 Nr1i2 Nr3c1 Nr3c2 Nr5a1 Nr5a2 Pgr Pias1 Pias2 Pias3 Pias4 Ppara Rara Rora Rxra Sumo1 Sumo2 Sumo3 Thra Thrb
Ube2i Vdr
